Organism: Candida albicans SC5314
Source: Gene Ontology annotations
Aspect: biological process
Evidence codes: IBA biological aspect of ancestor; IEA electronic annotation; IMP mutant phenotype

Genes annotated directly (4):
- GSL1 (Gsl1p): acts upstream of or within, IEA | involved in, IBA
- GSL2 (Gsl2p): acts upstream of or within, IEA | involved in, IBA
- GSC1 (1,3-beta-glucan synthase): acts upstream of or within, IMP PMID:9209021 | involved in, IBA
- RHO1 (Rho family GTPase): acts upstream of or within, IMP PMID:9401032

Further genes annotated to more specific terms (5):
PGA4, PGA5, PHR1, PHR2, PHR3

GO term: (1->3)-beta-D-glucan biosynthetic process
The chemical reactions and pathways resulting in the formation of (1->3)-beta-D-glucans, compounds composed of glucose residues linked by (1->3)-beta-D-glucosidic bonds.
Identifier: GO:0006075
Synonyms: 1,3-beta-D-glucan biosynthetic process; 1,3-beta-glucan anabolism; 1,3-beta-glucan biosynthesis; 1,3-beta-glucan formation; 1,3-beta-glucan synthesis; beta-1,3 glucan anabolism
Parent terms: is a (1->3)-beta-D-glucan metabolic process; is a beta-glucan biosynthetic process
Child terms with annotated genes: cell wall (1->3)-beta-D-glucan biosynthetic process (6)
